multiple synostoses syndrome 1
Rattus norvegicus, Rat Genome Database disease ontology annotations

A multiple synostoses syndrome is characterized by multiple joint fusions, usually commencing in the hands, conductive deafness, and characteristic facial features, including a broad, tubular-shaped nose and a thin upper vermilion and that has material basis in heterozygous mutation in the NOG gene on chromosome 17q22.

Identifier: DOID:0081317
Synonyms: DEAFNESS-SYMPHALANGISM SYNDROME OF HERRMANN; FACIOAUDIOSYMPHALANGISM SYNDROME; SYMPHALANGISM-BRACHYDACTYLY SYNDROME; SYNOSTOSES, MULTIPLE, WITH BRACHYDACTYLY; SYNS1; WL SYNDROME
Parent terms: is a brachydactyly; is a multiple synostoses syndrome; is a Distal Symphalangism; is a Deafness
Evidence codes: ISO sequence orthology

Genes annotated directly (2):
- Gdf5 (growth differentiation factor 5): ISO PMID:16532400
- Nog (noggin): ISO from OMIM; ISO PMID:10080184; ISO PMID:16151340; 1 more
